Disease: prostate malignant phyllodes tumor
Species: Rattus norvegicus
Database: Rat Genome Database disease ontology annotations
Description: A prostate cancer that is characterized by the presence of glandular elements and a cellular stroma that exhibits mitotic activity and nuclear atypia and that arises from the prostate gland.
Identifier: DOID:10289
Synonyms: malignant phyllodes neoplasm of the prostate; malignant phyllodes tumor of prostate; phyllodes tumor of the prostate
Parent terms: is a prostate cancer; is a Phyllodes Tumor
Evidence codes: ISO sequence orthology

Genes annotated directly (1):
- Klk1c10 (kallikrein 1-related peptidase C10): ISO from CTD PMID:22360509
